GCNT2P1 (Homo sapiens): relations recorded in curated interaction databases

GCNT2P1 interacts with HSPE1 (BioGRID) [PMID 26344197].